Regulator: CHAF1A (chromatin assembly factor 1 subunit A)
Organism: Homo sapiens
Source: RegNetwork

Targets (15):
- ASF1A (anti-silencing function 1A histone chaperone)
- ASF1B (anti-silencing function 1B histone chaperone)
- BLM (BLM RecQ like helicase)
- CBX1 (chromobox 1)
- CBX5 (chromobox 5)
- CDK2 (cyclin dependent kinase 2)
- CHAF1A (chromatin assembly factor 1 subunit A)
- CHAF1B (chromatin assembly factor 1 subunit B)
- DBF4 (DBF4-CDC7 kinase regulatory subunit)
- H3C6 (H3 clustered histone 6)
- MBD1 (methyl-CpG binding domain protein 1)
- PCNA (proliferating cell nuclear antigen)
- TCERG1 (transcription elongation regulator 1)
- TRIM28 (tripartite motif containing 28)
- ZNF408 (zinc finger protein 408)
